HOXA13 (homeobox A13)
Homo sapiens, ChEA3 tissue library, brain

Content: genes co-expressed with the factor in samples of this tissue

Co-expressed genes (300):
OR4R1P, RPS4XP23, RP11-100E13.3, PDLIM3, ISX, RP11-147L13.7, GAB4, LDC1P, XXBAC-BPGBPG24O18.1, MTR, ZC3H13, UBE2F, C4orf33, MAJIN, ARMC1, AC138517.6, AC016907.2, MICB, CCDC142, H2AP, FBLN1, FXYD3, ZNF544, OR1B1, MORF4L1P7,
FAM90A6P, MTCO3P42, FIP1L1, HMGB1P28, MEI4, RP11-93B21.1, OR7E162P, EEF1A1P25, PRRX2, KMT2A, PPP1R14D, CD101, AMD1, RP1-73A14.2, TMIGD2, RP11-146D12.5, USP17L6P, RP11-646D13.1, RP11-96K14.1, KLRC1, HPN, ARHGAP39, CAVIN4, STARD8, SEC14L1,
MSMP, PRAC2, RP11-574M7.2, ATP1B1, CA5A, AC016712.1, THAP12, RP11-737F10.1, RP11-65B23.5, RP11-1060J15.3, FAM204CP, KRT85, RP11-769N22.2, CYP4F3, LILRB5, PAX1, CHST7, RASSF6, FOLH1, FAM197Y2, RP11-555K12.2, SNX2P2, AC104651.3, CNGA4, RNF125,
RP11-64C12.3, AC009238.6, RP4-701O16.5, CRKL, FUT2, RP5-1198O20.5, AC073065.3, ERGIC2, TRIM60P17, RP11-210N13.1, GRAMD4P7, RP1-177A13.1, KRT81, RP11-358D17.1, LRRC37A5P, DET1, CRACR2A, LSMEM1, ASB17, DACT3, HIPK2, RP11-457M11.6, SSTR5, ACTB, OR7A10,
AGR2, SPRY3, SH2D4A, RP11-350G8.4, RP11-583F24.7, DDX39B, KCNH6, OR3D1P, IFNA5, SERPINB7, VENTXP4, HDAC9, NLRP3, RP11-204E4.4, AIRE, RP11-466J24.1, KRT86, RP11-345J4.3, AC110615.1, RP11-321E2.8, CTD-2020P22.1, ZNF750, IGKV2-28, OR7C1, RP11-272L13.2,
HOXA6, HSD17B13, ZEB2, CCNY, RP11-467D10.2, KLK2, SPDEF, RP11-488L18.1, RP11-411G7.2, PLA2G2D, AC023491.2, TBC1D10B, MTCO1P47, RP11-497H16.8, AP1M1, AC009237.2, IFNA6, DALRD3, NPY4R2, TCEA1P1, LRRC37A17P, RP11-488L18.3, RP11-409O11.3, LGALS17A, KRT87P,
USP17L8, RP11-102M11.1, RP11-47I22.4, HAND2, GTF2IP7, POM121L2, APOC1P1, DIS3L, ATP12A, RP11-118H4.1, RP11-163O19.3, ZBTB10, SEMA3F, HBZP1, AKAP4, SLC46A3, KLK10, ARL11, RUNX3, VWA5B1, RP11-100G15.12, DKK1, PDLIM1P1, ADAM10, STYX,
RP11-632K21.3, OLA1P2, KRT77, RP13-1032I1.10, AADACP1, TSPAN1, RGP1, CLSTN2, PRKN, WDR97, OR8B5P, LMX1B, LPCAT2, PHYHD1, AKR1D1P1, PURA, DCN, COL3A1, RP11-579D7.8, GNL2P1, IGFBP3, TXNDC2, AKR1B10P2, SEC14L3, OR7E59P,
OTOA, RP1-272E8.2, CTD-2521M24.4, KCND1, SLC8A1, HACE1, RP11-613H2.2, TRIM9, RP11-321E2.2, YAE1, SAR1B, CEBPA, MST1R, IGKV2D-29, LFNG, LRRC25, PARP12, CCR4, OR51H1, ZNF469, MDM2, PRND, CSRP3, RP11-443P15.2, RNASE10,
NFYA, CCDC73, ENKD1, RP11-645C24.4, STARD7, PTP4A2P1, TMPRSS11CP, CEACAM7, ADAP1, RCC2P1, RP11-333E13.4, CTB-152G17.5, OR52B2, HOXA10, TRIB3, IRAK1, RCE1, CHM, CR392000.1, PYCR1, COL5A1, KRT75, BPHL, MARCKSL1, AKR1C3,
UBTFL11, PSG9, CTD-3145H4.1, CCDC18, MTO1, TRIM60P19, MTATP6P2, TRIM6, PCDHB17P, BMP6P1, IGLVI-70, RP11-598D12.1, PPP1R35, YWHAG, C2orf69P4, SMARCAL1, KCNQ1, RHAG, LAMP2, OR1L8, POTEA, APOBEC3C, ABCC3, IL36A, CD6,
RPS4XP14, PMS2P10, FZD4, RPSAP38, CMBL, RP11-454F8.2, AMD1P1, TMC4, ITPRID1, EIF4EBP2, SIM2, ATL3, IGFBP5, VHL, PBDC1, PRAM1, PHF23, CTC-459F4.7, NQO1, KCNJ5, AC010886.2, MTATP6P13, SLC38A2, CTC-559E9.12, ZNF785
